Transcription factor: CAT (catalase) (part 2 of 2)
Species: Homo sapiens
Database: TFLink, small- and large-scale evidence

Targets, continued:
MKNK1, MKNK2, MKRN1, MKX, MLEC, MLLT1, MLLT3, MLPH, MLST8, MLXIP, MLXIPL, MLYCD, MMAB, MMD, MME, MMP11, MMP14, MMP16, MMP17, MMP2, MMP24, MMP24OS, MMP25, MMP28, MMS19,
MN1, MNS1, MNX1, MOAP1, MOB1A, MOB3A, MOB3C, MOCOS, MOCS1, MOGAT1, MOGAT3, MORC2, MORF4L1, MORN1, MORN3, MOSMO, MOV10L1, MPC1L, MPC2, MPDZ, MPND, MPO, MPPE1, MPPED1, MPPED2,
MPRIP, MPST, MPV17L, MPV17L2, MPZL1, MRAP2, MRAS, MRC2, MRGBP, MRGPRF, MRLN, MRM2, MRNIP, MROH5, MROH6, MRPL11, MRPL14, MRPL20, MRPL34, MRPL40, MRPL51, MRPS2, MRPS24, MRPS6, MRPS7,
MS4A12, MSANTD3, MSH6, MSI1, MSI2, MSL1, MSL2, MSL3, MSLN, MSMP, MST1, MSX1, MT1A, MT1E, MT1F, MT1G, MT1M, MT3, MTA2, MTCL2, MTDH, MTFMT, MTFR1L, MTG1, MTG2,
MTMR1, MTMR12, MTMR14, MTMR4, MTMR9, MTNR1B, MTRR, MTSS1, MTSS2, MTURN, MTUS2, MTX1, MUC1, MUC2, MUC5B, MUC6, MUS81, MVB12A, MVB12B, MVK, MX2, MXD3, MXD4, MXI1, MXRA7,
MYADM, MYB, MYBBP1A, MYBL1, MYBL2, MYBPC2, MYCBP2, MYCBPAP, MYEF2, MYH10, MYH11, MYH14, MYH7B, MYL11, MYO10, MYO15A, MYO15B, MYO18A, MYO19, MYO1B, MYO1F, MYO3A, MYO5A, MYO6, MYO7A,
MYO9A, MYO9B, MYOCD, MYOD1, MYOZ3, MYRF, MYRIP, MYZAP, MZT2A, N4BP1, N4BP2, N4BP2L1, NAA20, NAA25, NAA35, NAA38, NAA50, NAAA, NAALADL1, NAB2, NACAD, NADK, NAE1, NAGLU, NAGPA,
NAGS, NAIF1, NALF1, NALF2, NANOS3, NAP1L3, NAPG, NAPRT, NARF, NAT16, NAV2, NAXE, NBL1, NBPF3, NCALD, NCAM2, NCAN, NCAPD2, NCAPD3, NCAPH, NCBP1, NCBP2, NCBP3, NCK2, NCKIPSD,
NCMAP, NCOA1, NCOA2, NCOR2, NCS1, NDRG1, NDRG2, NDRG3, NDRG4, NDST1, NDST2, NDST3, NDUFA10, NDUFA11, NDUFAF6, NDUFAF8, NDUFB10, NDUFB2, NDUFS7, NECAB1, NECAB2, NECAB3, NECTIN2, NECTIN3, NEDD1,
NEFM, NEGR1, NEIL1, NEK6, NEK9, NELFA, NELL2, NENF, NEO1, NET1, NETO1, NEURL1, NEURL2, NEURL4, NEUROG1, NEUROG2, NEUROG3, NF1, NF2, NFASC, NFATC2, NFATC3, NFATC4, NFIB, NFIC,
NFIX, NFKB1, NFKB2, NFKBIA, NFKBIE, NFS1, NGB, NGEF, NGF, NGFR, NHERF1, NHERF2, NHLRC1, NHLRC3, NHSL2, NHSL3, NIBAN2, NIBAN3, NID2, NIFK, NIM1K, NIN, NIP7, NIPA2, NIPAL4,
NIPBL, NIPSNAP1, NIPSNAP2, NISCH, NIT2, NKAIN1, NKAIN2, NKAIN3, NKAIN4, NKD1, NKRF, NKTR, NKX1-1, NKX1-2, NKX2-2, NKX2-8, NKX6-1, NLGN1, NLGN2, NLGN3, NLGN4X, NLN, NLRP1, NLRP2, NLRX1,
NME4, NME6, NMNAT3, NMRK2, NMT1, NMT2, NMU, NNT, NOC2L, NOC4L, NOD1, NOD2, NOG, NOL3, NOL4, NOL4L, NOL7, NOM1, NOP14, NOP53, NOP56, NOS1, NOS1AP, NOS3, NOTCH1,
NOTCH3, NOTUM, NOVA2, NOX4, NOX5, NOXA1, NPAP1, NPAS1, NPAS2, NPAS3, NPAS4, NPB, NPC1, NPEPL1, NPEPPS, NPFFR1, NPHP3, NPIPB2, NPL, NPLOC4, NPPB, NPR2, NPTN, NPTX1, NPTX2,
NPTXR, NPY, NPY1R, NPY2R, NPY4R, NQO2, NR0B1, NR1H2, NR1I2, NR2C1, NR2C2, NR2E1, NR2F1, NR2F2, NR2F6, NR3C1, NR3C2, NR4A1, NR5A1, NR5A2, NR6A1, NRARP, NRCAM, NRG1, NRG2,
NRG3, NRG4, NRK, NRN1, NRP1, NRP2, NRROS, NRSN1, NRSN2, NRXN1, NRXN2, NSD1, NSD2, NSD3, NSFL1C, NSMF, NSUN2, NSUN7, NT5C, NT5C1A, NT5C3B, NT5DC1, NT5DC2, NT5M, NTAN1,
NTF3, NTM, NTMT1, NTN3, NTNG2, NTRK1, NTRK2, NTRK3, NTSR2, NUB1, NUBP2, NUCB2, NUCLEOLIN, NUDT1, NUDT10, NUDT11, NUDT14, NUDT16L1, NUDT4, NUDT4B, NUMBL, NUP42, NUP50, NUP58, NUP98,
NUTF2, NWD2, NXN, NXPE3, NXPH2, NXPH4, NYAP1, OARD1, OAT, OAZ1, OBSCN, OBSCN-AS1, OBSL1, OCA2, OCC1, OCEL1, OCLN, ODC1, ODF2, OGFOD3, OGFR, OLA1, OLFM1, OLFM2, OLFML2A,
OLFML2B, OLIG1, OLIG2, ONECUT1, ONECUT2, OOEP, OPA3, OPCML, OPRD1, OPRK1, OPRL1, ORAI3, ORC6, ORMDL1, OSBP2, OSBPL10, OSBPL11, OSBPL2, OSBPL5, OSBPL9, OSMR, OSR1, OSR2, OSTM1, OTOP1,
OTOP3, OTP, OTUB1, OTUD4, OTUD5, OTX1, OVOL1, OVOL2, OXGR1, OXLD1, OXSR1, OXTR, P2RX2, P2RX4, P2RX5, P2RX6, P2RY2, P3H3, P4HA2, P4HA3, P4HB, PABPC1L, PABPC4, PABPC4L, PABPN1,
PACRG, PACS2, PACSIN1, PACSIN2, PACSIN3, PADI2, PAK1, PAK3, PAK6, PALM2AKAP2, PALM3, PALS1, PALS2, PAM, PAM16, PAN3, PANK2, PANK4, PANX1, PANX2, PAOX, PAPOLB, PAQR3, PAQR4, PAQR8,
PAQR9, PARD3B, PARG, PARK7, PARN, PARP10, PARP12, PARP16, PARP6, PARP8, PARVB, PASD1, PASK, PATL1, PAWR, PAX2, PAX5, PAX6, PAX7, PAX8, PAXIP1, PAXX, PBRM1, PBX1, PBX3,
PBX4, PC, PCBD1, PCBD2, PCBP1, PCBP2, PCBP4, PCDH1, PCDH17, PCDH19, PCDH7, PCDH9, PCDHAC1, PCDHB2, PCDHB3, PCDHGA8, PCGF2, PCGF3, PCGF5, PCGF6, PCID2, PCMTD2, PCNA, PCNX3, PCOLCE2,
PCSK1N, PCSK6, PCSK7, PCYOX1, PCYOX1L, PCYT1A, PDCD6, PDCL3, PDE1B, PDE1C, PDE2A, PDE3A, PDE3B, PDE4A, PDE4B, PDE4C, PDE4D, PDE5A, PDE6B, PDE6D, PDE8B, PDE9A, PDF, PDGFA, PDGFB,
PDGFRA, PDIA2, PDIA6, PDIK1L, PDK1, PDK3, PDLIM1, PDLIM4, PDLIM7, PDP1, PDPK1, PDPN, PDSS1, PDXP, PDZD2, PDZD4, PDZD7, PDZRN3, PEAK1, PEAR1, PEG3, PELI2, PELI3, PENK, PER1,
PER3, PEX11G, PEX26, PEX5, PEX5L, PFDN4, PFKFB3, PFKP, PFN1, PFN2, PFN4, PGAM1, PGAM5, PGAP2, PGAP6, PGBD5, PGF, PGM1, PGP, PGPEP1L, PGR, PGS1, PHACTR2, PHACTR3, PHAF1,
PHETA1, PHF1, PHF10, PHF11, PHF12, PHF19, PHF2, PHF20L1, PHF21A, PHF23, PHF3, PHF7, PHIP, PHKA1, PHKB, PHLDA3, PHLDB1, PHLDB2, PHOSPHO1, PHOX2A, PHRF1, PHTF1, PHYH, PHYHIPL, PHYKPL,
PI4KB, PIANP, PIAS1, PIAS3, PID1, PIDD1, PIERCE1, PIEZO1, PIGH, PIGL, PIGQ, PIGU, PIGW, PIGX, PIGZ, PIK3AP1, PIK3R1, PIK3R5, PIN1, PIP4K2C, PIP5K1B, PIP5KL1, PIPOX, PITHD1, PITPNC1,
PITPNM1, PITPNM2, PITX1, PITX2, PITX3, PIWIL1, PIWIL2, PJA1, PJA2, PKD1, PKD2L2, PKDCC, PKDREJ, PKHD1L1, PKIA, PKIG, PKM, PKMYT1, PKNOX1, PKNOX2, PKP2, PKP3, PKP4, PLA2G12A, PLA2G6,
PLA2G7, PLAAT5, PLAC9, PLAG1, PLAU, PLBD1, PLBD2, PLCB2, PLCB3, PLCB4, PLCD1, PLCG1, PLCH2, PLCXD1, PLD1, PLD4, PLEC, PLEK2, PLEKHA2, PLEKHA3, PLEKHA5, PLEKHD1, PLEKHF2, PLEKHG2, PLEKHG3,
PLEKHG4, PLEKHG4B, PLEKHG5, PLEKHH3, PLEKHJ1, PLEKHM1, PLEKHN1, PLEKHO1, PLIN2, PLIN4, PLIN5, PLK2, PLK5, PLLP, PLOD2, PLOD3, PLPBP, PLPP2, PLPP4, PLPPR2, PLPPR3, PLPPR5, PLSCR2, PLSCR3, PLSCR4,
PLTP, PLXDC1, PLXDC2, PLXNA2, PLXNA3, PLXNA4, PLXNB1, PLXNB2, PLXNB3, PLXNC1, PML, PMP22, PMPCA, PMS1, PMS2, PNCK, PNKP, PNLDC1, PNMA2, PNMA3, PNMA5, PNMA8A, PNMA8B, PNMT, PNPLA2,
PNPLA3, PNPLA6, PNPLA7, PNRC1, POC1B, PODN, PODNL1, POFUT1, POFUT2, POFUT4, POGK, POLA1, POLD1, POLDIP2, POLE2, POLG, POLN, POLR2B, POLR2H, POLR2I, POLR2L, POLR2M, POLR3C, POLR3H, POLR3K,
POLRMT, POM121C, POMC, POMGNT2, POMK, POMT2, POMZP3, PON1, PON2, PON3, POPDC1, POR, PORCN, POTEE, POTEF, POTEH, POTEI, POU2AF1, POU2AF3, POU2F3, POU3F1, POU3F3, POU4F1, POU4F2, POU4F3,
PPA1, PPARA, PPARG, PPARGC1B, PPCS, PPEF1, PPFIA1, PPFIA3, PPFIA4, PPHLN1, PPIA, PPIB, PPL, PPM1A, PPM1E, PPM1F, PPM1G, PPM1M, PPM1N, PPP1CA, PPP1CB, PPP1CC, PPP1R13L, PPP1R14A, PPP1R14B,
PPP1R14C, PPP1R16A, PPP1R16B, PPP1R1A, PPP1R26, PPP1R2B, PPP1R35, PPP1R36, PPP1R37, PPP1R3B, PPP1R3C, PPP1R3E, PPP1R3G, PPP1R42, PPP1R7, PPP1R9A, PPP1R9B, PPP2R2C, PPP2R3B, PPP2R5A, PPP2R5B, PPP2R5C, PPP2R5D, PPP3CA, PPP4R1,
PPP4R3A, PPP4R4, PPP6R1, PPP6R2, PRADC1, PRCD, PRCP, PRDM10, PRDM11, PRDM12, PRDM14, PRDM15, PRDM4, PRDM5, PRDM6, PRDM8, PRDX2, PRDX4, PRDX6, PREB, PRELID2, PRELID3A, PREP, PREX1, PREX2,
PRICKLE1, PRICKLE2, PRIMA1, PRKAA1, PRKAB2, PRKACA, PRKAR1A, PRKAR1B, PRKAR2B, PRKCB, PRKCD, PRKCE, PRKCG, PRKCH, PRKCSH, PRKCZ, PRKD1, PRKD3, PRKDC, PRKG1, PRKG2, PRMT2IP, PRMT3, PRMT8, PROC,
PROK2, PROKR1, PROM1, PROS1, PROSER1, PROSER2, PROSER3, PROX1, PRPH, PRPSAP1, PRPSAP2, PRR12, PRR16, PRR18, PRR22, PRR23A, PRR29, PRR5, PRR5-ARHGAP8, PRRC1, PRRC2A, PRRC2B, PRRG3, PRRG4, PRRT1,
PRRT1B, PRRT3, PRRT4, PRRX2, PRSS21, PRSS27, PRSS3, PRSS35, PRSS36, PRSS41, PRSS42P, PRSS45P, PRSS50, PRSS56, PRTG, PRXL2B, PSCA, PSD, PSD4, PSIP1, PSKH1, PSMA1, PSMA7, PSMD13, PSMD2,
PSMD3, PSME1, PSME2, PSME4, PSMG1, PSMG3, PSTPIP1, PSTPIP2, PTBP1, PTBP2, PTCH1, PTCH2, PTCHD1, PTCHD4, PTEN, PTGDR, PTGER1, PTGER4, PTGES2, PTGFR, PTGIS, PTGR3, PTGS1, PTH1R, PTH2,
PTH2R, PTHLH, PTK2, PTK7, PTMA, PTMS, PTP4A2, PTP4A3, PTPA, PTPDC1, PTPMT1, PTPN11, PTPN13, PTPN14, PTPN18, PTPN4, PTPN5, PTPN9, PTPRA, PTPRB, PTPRCAP, PTPRD, PTPRF, PTPRG, PTPRN,
PTPRN2, PTPRO, PTPRS, PTPRT, PTPRU, PTPRZ1, PTTG1IP, PUF60, PUM1, PUM2, PURA, PURG, PUS1, PUS3, PUSL1, PVALB, PVR, PWWP2A, PWWP2B, PWWP3A, PXDC1, PXDN, PXDNL, PXK, PXMP4,
PXN, PXYLP1, PYCR1, PYCR2, PYCR3, PYDC1, PYGB, PYGL, PYY, QDPR, QKI, QPCT, QPRT, QRFPR, QRICH1, R3HCC1, R3HDM4, RAB11A, RAB11B, RAB11FIP2, RAB11FIP3, RAB11FIP4, RAB12, RAB15, RAB1B,
RAB23, RAB27A, RAB34, RAB39A, RAB3D, RAB3IL1, RAB3IP, RAB40C, RAB42, RAB43, RAB4A, RAB4B, RAB6A, RAB6B, RAB6D, RAB8A, RABGEF1, RABGGTA, RABL2A, RABL6, RAD17, RAD21, RAD21L1, RAD23B, RAD51,
RAD51D, RAI1, RAI14, RAI2, RALA, RALB, RALBP1, RALGAPB, RALGDS, RALY, RALYL, RAMP1, RAMP2, RANBP1, RANBP17, RANBP2, RANBP9, RAP1B, RAP1GAP, RAP1GAP2, RAPGEF1, RAPGEF4, RAPGEF5, RAPGEFL1, RARA,
RARG, RARRES2, RASA3, RASAL1, RASAL3, RASD2, RASEF, RASGEF1A, RASGEF1B, RASGEF1C, RASGRF1, RASGRF2, RASGRP1, RASGRP2, RASIP1, RASL10A, RASL10B, RASL11A, RASL12, RASSF1, RASSF4, RASSF5, RASSF7, RASSF8, RAVER1,
RAVER2, RAX, RAX2, RBAK, RBAK-RBAKDN, RBBP6, RBBP7, RBBP8, RBFOX1, RBFOX3, RBL2, RBM11, RBM20, RBM24, RBM26, RBM38, RBM46, RBM47, RBM6, RBMS3, RBMXL2, RBP1, RBP4, RBPJ, RBPJL,
RBPMS, RBPMS2, RC3H2, RCAN3, RCBTB1, RCCD1, RCL1, RCN1, RCN2, RCOR1, RCOR2, RCOR3, RDH13, RDX, REC8, RECQL4, RECQL5, REEP1, REEP2, REEP3, REEP4, REEP5, REL, RELL1, RELL2,
RELN, RELT, REM1, REN, REPS1, REPS2, RER1, RERE, RERG, RESP18, RET, RETREG2, REV1, REV3L, REX1BD, REXO1, REXO4, RFFL, RFK, RFLNA, RFNG, RFTN1, RFTN2, RFX2, RFX6,
RGL1, RGL3, RGMA, RGMB, RGN, RGP1, RGPD4, RGPD8, RGS10, RGS11, RGS12, RGS17, RGS19, RGS20, RGS22, RGS3, RGS6, RGS7, RGS9, RHBDD3, RHBDF1, RHBDL3, RHBG, RHCE, RHCG,
RHEB, RHOD, RHOF, RHOG, RHOQ, RHOT2, RHPN1, RHPN2, RIC3, RIC8A, RICTOR, RIIAD1, RILP, RIMS1, RIMS2, RIMS3, RIMS4, RIN1, RING1, RINL, RIPK2, RIPOR1, RIPPLY2, RIPPLY3, RMDN1,
RMI2, RNASEH2B, RNASEH2C, RNASET2, RNF10, RNF11, RNF111, RNF114, RNF115, RNF126, RNF130, RNF150, RNF152, RNF157, RNF166, RNF167, RNF170, RNF175, RNF187, RNF19A, RNF19B, RNF2, RNF207, RNF212, RNF213,
RNF214, RNF215, RNF220, RNF227, RNF24, RNF31, RNF38, RNF4, RNF44, RNFT2, RNH1, RNLS, RNMT, RNPEPL1, RNPS1, ROBO2, ROBO3, ROCK2, ROGDI, ROM1, ROMO1, ROPN1L, ROR2, RORB, RP9,
RPH3A, RPL13, RPL14, RPL22, RPL26, RPL35, RPL36, RPL36AL, RPL3L, RPL6, RPL7A, RPL8, RPLP1, RPLP2, RPN1, RPP25L, RPS17, RPS19, RPS2, RPS21, RPS27L, RPS3, RPS6KA1, RPS6KA2, RPS6KA4,
RPS6KC1, RPS6KL1, RPS7, RPS8, RPTOR, RPUSD1, RRAD, RRAGD, RRAS2, RRBP1, RREB1, RRM2, RRP12, RRP1B, RRP36, RSAD1, RSAD2, RSBN1L, RSPH14, RSPH6A, RSPO1, RSPO2, RSPO3, RSPO4, RSRC1,
RTKN, RTKN2, RTL5, RTN1, RTN2, RTN4R, RTP4, RUBCN, RUFY1, RUFY4, RUNDC3A, RUNDC3B, RUNX1, RUNX3, RUSC1, RUSC2, RWDD3, RXFP3, RXRA, RYBP, RYR1, RYR2, RYR3, S1PR2, S1PR3,
S1PR5, SACK1B, SACK1F, SACK1G, SACK1H, SAFB, SAFB2, SALL1, SALL3, SALL4, SAMD11, SAMD14, SAMD15, SAMD3, SAMD4B, SAMD8, SAMTOR, SAP130, SAP30L, SARAF, SARM1, SARS1, SATB1, SATB2, SAXO5,
SBNO2, SBSPON, SCAF4, SCAMP4, SCAMP5, SCAND3, SCAP, SCARA3, SCARB2, SCARF2, SCGN, SCLY, SCN11A, SCN1B, SCN4A, SCN4B, SCN5A, SCN8A, SCN9A, SCNN1D, SCO1, SCO2, SCPEP1, SCRIB, SCRN1,
SCRT1, SCT, SCTR, SCUBE1, SCUBE2, SCUBE3, SCX, SCYL1, SDC1, SDCCAG8, SDF2L1, SDHAF2, SDK2, SDR42E1, SEC14L1, SEC16A, SEC22C, SEC24D, SEC31A, SEC31B, SEC61A1, SEC61A2, SEC61B, SECISBP2, SECTM1,
SEH1L, SEL1L2, SEL1L3, SELENON, SELENOV, SEMA3B, SEMA3C, SEMA3D, SEMA4A, SEMA4B, SEMA4C, SEMA4D, SEMA4F, SEMA4G, SEMA5A, SEMA5B, SEMA6A, SEMA6C, SEMA6D, SEMA7A, SENP8, SEPTIN1, SEPTIN2, SEPTIN3, SEPTIN4,
SEPTIN5, SEPTIN9, SERAC1, SERGEF, SERHL2, SERP2, SERPINB9, SERPINE2, SERTAD3, SERTM1, SESN3, SET, SETBP1, SETD1B, SETD5, SETD6, SETD9, SEZ6L, SF1, SF3A1, SF3A2, SFMBT1, SFMBT2, SFRP1, SFRP2,
SFRP4, SFRP5, SFSWAP, SFT2D2, SFTPC, SFXN1, SGCB, SGIP1, SGK1, SGK3, SGMS1, SGMS2, SGSH, SGSM2, SGTB, SH2B2, SH2B3, SH2D4A, SH2D5, SH3BGRL3, SH3BP1, SH3BP2, SH3BP5, SH3GLB1, SH3GLB2,
SH3KBP1, SH3PXD2A, SH3PXD2B, SH3RF1, SH3RF3, SH3YL1, SHANK1, SHANK2, SHARPIN, SHC2, SHC4, SHCBP1L, SHD, SHE, SHF, SHFL, SHH, SHISA4, SHISA5, SHISA6, SHISA7, SHISA9, SHISAL2A, SHISAL2B, SHKBP1,
SHLD2, SHOC2, SHOX, SHOX2, SHROOM1, SHROOM2, SHROOM3, SIAH1, SIDT1, SIGIRR, SIGLEC15, SIGMAR1, SIL1, SIM1, SIM2, SIN3A, SIN3B, SINHCAF, SIPA1, SIPA1L1, SIPA1L3, SIRPA, SIRT3, SIRT7, SIVA1,
SIX5, SKIDA1, SKOR1, SKOR2, SLAIN1, SLBP, SLC10A3, SLC11A2, SLC12A4, SLC12A5, SLC12A6, SLC12A7, SLC12A8, SLC12A9, SLC13A3, SLC13A5, SLC15A1, SLC15A3, SLC15A4, SLC16A1, SLC16A11, SLC16A12, SLC16A2, SLC16A5, SLC16A9,
SLC17A3, SLC17A7, SLC19A1, SLC1A2, SLC1A4, SLC1A5, SLC1A6, SLC22A16, SLC22A23, SLC22A3, SLC22A31, SLC22A4, SLC23A2, SLC24A4, SLC25A10, SLC25A11, SLC25A12, SLC25A13, SLC25A16, SLC25A2, SLC25A22, SLC25A23, SLC25A24, SLC25A25, SLC25A28,
SLC25A31, SLC25A32, SLC25A39, SLC25A40, SLC25A42, SLC25A48, SLC25A5, SLC25A6, SLC26A1, SLC26A10P, SLC26A11, SLC26A5, SLC26A6, SLC27A2, SLC27A3, SLC29A1, SLC29A3, SLC29A4, SLC2A10, SLC2A13, SLC2A14, SLC2A5, SLC2A6, SLC30A1, SLC30A2,
SLC30A3, SLC30A5, SLC30A8, SLC31A2, SLC32A1, SLC34A2, SLC35A3, SLC35A4, SLC35B2, SLC35C1, SLC35D2, SLC35E4, SLC35F2, SLC35F5, SLC35G3, SLC35G4, SLC35G5, SLC36A4, SLC37A1, SLC37A3, SLC38A10, SLC38A11, SLC38A2, SLC38A4, SLC39A10,
SLC39A3, SLC39A4, SLC39A7, SLC41A1, SLC41A3, SLC43A1, SLC43A2, SLC43A3, SLC44A1, SLC44A2, SLC45A3, SLC45A4, SLC46A1, SLC46A2, SLC47A1, SLC49A3, SLC4A10, SLC4A11, SLC4A2, SLC4A3, SLC4A4, SLC4A8, SLC52A1, SLC52A2, SLC5A3,
SLC5A6, SLC5A7, SLC60A1, SLC66A1LP, SLC66A3, SLC67A1, SLC6A12, SLC6A15, SLC6A2, SLC6A20, SLC6A3, SLC6A4, SLC6A7, SLC6A8, SLC71A1, SLC75A1, SLC7A10, SLC7A2, SLC7A4, SLC7A5, SLC7A6, SLC8A1, SLC8A2, SLC8A3, SLC9A2,
SLC9A3, SLC9A5, SLC9A7, SLC9A8, SLC9B2, SLC9D1, SLCO2A1, SLCO4C1, SLCO5A1, SLCO6A1, SLF2, SLFN5, SLIT1, SLIT2, SLIT3, SLITRK2, SLITRK3, SLITRK4, SLITRK5, SLMAP, SLX4, SLX9, SMAD4, SMAD9, SMAP2,
SMARCA2, SMARCA4, SMARCC2, SMARCD1, SMARCD2, SMARCD3, SMC3, SMC5, SMCO4, SMG6, SMG9, SMIM1, SMIM10L2A, SMIM10L2B, SMIM12, SMIM17, SMIM7, SMNDC1, SMO, SMPD3, SMTN, SMTNL2, SMUG1, SNAI1, SNAI3,
SNAP47, SNAP91, SNAPC2, SNCA, SNCAIP, SNCB, SNF8, SNN, SNRK, SNRNP25, SNRPA1, SNRPD3, SNTB1, SNTB2, SNTG1, SNTG2, SNX12, SNX21, SNX24, SNX29, SNX31, SNX33, SNX4, SNX5, SNX8,
SNX9, SOBP, SOCS2, SOCS3, SOD2, SOHLH1, SORBS3, SORCS1, SORCS2, SORCS3, SORL1, SOS1, SOWAHB, SOX1, SOX10, SOX13, SOX18, SOX2, SOX21, SOX3, SOX30, SOX7, SP3, SP4, SP6,
SP8, SPACA1, SPACA6, SPAG1, SPAG4, SPAG6, SPART, SPATA18, SPATA2, SPATA22, SPATA33, SPATA6, SPATS1, SPDYA, SPECC1, SPEF2, SPEG, SPESP1, SPG21, SPG7, SPHK2, SPHKAP, SPIDR, SPINDOC, SPINK2,
SPINT1, SPIRE2, SPMAP2, SPMAP2L, SPNS1, SPNS2, SPO11, SPOCK1, SPON2, SPOUT1, SPPL2A, SPPL2B, SPPL3, SPRED1, SPRED2, SPRED3, SPRING, SPRY2, SPSB3, SPSB4, SPTB, SPTBN1, SPTBN4, SQLE, SQSTM1,
SRC, SRCAP, SRCIN1, SRD5A1, SREBF1, SRM, SRP68, SRPK2, SRPK3, SRPRB, SRPX, SRR, SRRD, SRRM1, SRRM2, SRRM3, SRSF12, SRSF5, SRSF7, SS18, SS18L1, SS18L2, SSBP2, SSBP3, SSBP4,
SSC5D, SSH1, SSH2, SSPN, SSPOP, SSTR2, SSX2IP, ST14, ST3GAL1, ST3GAL2, ST6GAL1, ST6GAL2, ST6GALNAC3, ST6GALNAC6, ST7, ST8SIA1, ST8SIA2, ST8SIA5, ST8SIA6, STAC, STAP2, STARD10, STARD9, STAT5B, STAU2,
STC2, STEAP1B, STEAP2, STIM1, STIM2, STIMATE, STIMATE-MUSTN1, STK17B, STK24, STK31, STK32A, STK32C, STK33, STK38L, STKLD1, STMND1, STOML1, STON1, STOX1, STOX2, STRADB, STRIP1, STRN, STRN4, STT3B,
STUB1, STX11, STX1A, STX2, STX3, STXBP1, STXBP2, STXBP5, STXBP5L, STXBP6, STYXL1, SUB1, SUFU, SUGP2, SULF2, SULT1A1, SULT6B1, SUMF1, SUMO3, SUN1, SUN2, SUPT3H, SURF1, SURF2, SURF4,
SURF6, SUSD1, SUSD4, SUSD5, SUV39H2, SV2A, SV2C, SVIL, SWAP70, SYBU, SYCE1, SYCE1L, SYCN, SYCP2, SYK, SYN1, SYN2, SYN3, SYNC, SYNDIG1L, SYNE1, SYNE4, SYNGAP1, SYNGR3, SYNJ1,
SYNJ2, SYNPO, SYNRG, SYP, SYPL1, SYT10, SYT12, SYT13, SYT16, SYT17, SYT2, SYT3, SYT5, SYT6, SYT7, SYTL2, SZT2, TAB2, TAC1, TACC1, TACC2, TACC3, TACR1, TADA2B, TAF10,
TAF1C, TAF4, TAF4B, TAF5L, TAF7L, TAF9, TAFA4, TAFA5, TAFAZZIN, TAL1, TAMALIN, TANGO2, TAOK1, TAPBP, TARDBP, TAS1R1, TASOR2, TATDN2, TBC1D1, TBC1D10B, TBC1D14, TBC1D16, TBC1D25, TBC1D30, TBC1D5,
TBC1D7, TBC1D9, TBCB, TBCD, TBCEL, TBCK, TBKBP1, TBL1XR1, TBL2, TBPL2, TBX15, TBX2, TBX20, TBX4, TBX5, TBX6, TBXAS1, TBXT, TC2N, TCEA1, TCEA2, TCEA3, TCEAL2, TCEAL3, TCEAL6,
TCERG1L, TCF15, TCF25, TCF3, TCF4, TCF7, TCF7L1, TCHP, TCIRG1, TCL1A, TCP11, TCP11L1, TCP11L2, TCTA, TDRD10, TDRD5, TDRD9, TDRP, TEAD4, TECPR1, TEDC1, TEF, TEKT2, TELO2, TENM3,
TENM4, TENT4B, TENT5A, TEPSIN, TERB1, TERF2, TERF2IP, TERT, TES, TESMIN, TET1, TEX10, TEX22, TEX264, TEX30, TEX38, TEX56P, TF, TFAP2A, TFAP2C, TFAP4, TFDP1, TFEB, TFG, TFPI2,
TFR2, TGFA, TGFB1, TGFB2, TGFBI, TGFBR1, TGFBR3L, TGFBRAP1, TGIF1, TGIF2, TGIF2-RAB5IF, TGM2, TH, THAP1, THAP3, THAP4, THBS1, THBS3, THBS4, THEM4, THOC7, THOP1, THRB, THSD1, THSD4,
THSD7A, THSD7B, THYN1, TIAM1, TICAM1, TICRR, TIGAR, TIGD2, TIGD6, TIGD7, TIMM21, TIMM50, TIMP2, TIPARP, TIPE1, TIPE3, TIRAP, TJP1, TJP2, TK2, TKFC, TLCD1, TLCD4, TLCD4-RWDD3, TLE1,
TLE3, TLE4, TLE5, TLK1, TLK2, TLN2, TLR5, TLX1, TLX2, TLX3, TM2D2, TM6SF1, TM6SF2, TM7SF2, TM9SF1, TMBIM1, TMBIM6, TMC5, TMC6, TMC7, TMCC1, TMCC2, TMCC3, TMED2, TMED3,
TMED8, TMED9, TMEFF1, TMEFF2, TMEM108, TMEM11, TMEM114, TMEM120B, TMEM121, TMEM121B, TMEM123, TMEM128, TMEM129, TMEM130, TMEM131, TMEM132A, TMEM132B, TMEM132D, TMEM132E, TMEM134, TMEM135, TMEM145, TMEM147, TMEM150C, TMEM154,
TMEM158, TMEM160, TMEM163, TMEM164, TMEM170B, TMEM171, TMEM176A, TMEM176B, TMEM177, TMEM178A, TMEM178B, TMEM179B, TMEM183A, TMEM184A, TMEM198, TMEM200A, TMEM200B, TMEM200C, TMEM214, TMEM215, TMEM219, TMEM225B, TMEM229A, TMEM231, TMEM237,
TMEM243, TMEM245, TMEM248, TMEM25, TMEM250, TMEM259, TMEM266, TMEM268, TMEM271, TMEM275, TMEM278, TMEM37, TMEM38A, TMEM38B, TMEM41B, TMEM44, TMEM45A, TMEM45B, TMEM50B, TMEM51, TMEM54, TMEM59L, TMEM61, TMEM63B, TMEM63C,
TMEM64, TMEM74, TMEM74B, TMEM80, TMEM86A, TMEM87B, TMEM88, TMEM8B, TMEM91, TMEM98, TMIE, TMPO, TMPPE, TMPRSS12, TMPRSS2, TMSB10, TMTC1, TMUB1, TMX3, TNFAIP2, TNFAIP8, TNFRSF12A, TNFRSF18, TNFRSF1B, TNFRSF25,
TNFRSF4, TNFRSF8, TNFSF11, TNFSF12, TNIK, TNIP1, TNK1, TNK2, TNNC2, TNPO1, TNRC18, TNRC6B, TNRC6C, TOB2, TOM1, TOM1L1, TOMM20L, TOMM40, TONSL, TOP1MT, TOP2B, TOP6BL, TOPAZ1, TOPBP1, TOR1B,
TOR2A, TOX, TOX2, TOX3, TP53BP2, TP53I11, TP53I13, TP53INP1, TP53INP2, TP53TG5, TPCN1, TPD52, TPD52L2, TPGS2, TPI1, TPM1, TPM4, TPPP3, TPRA1, TPRN, TPST1, TPST2, TPT1, TPTE, TRABD2B,
TRAF1, TRAF2, TRAF3, TRAF7, TRAK1, TRAK2, TRAPPC14, TRAPPC2L, TRAPPC3, TRAPPC5, TRAPPC9, TRBJ2-4, TRBJ2-5, TRBJ2-6, TRBJ2-7, TRERF1, TREX1, TRHDE, TRIB2, TRIB3, TRIL, TRIM11, TRIM13, TRIM14, TRIM28,
TRIM3, TRIM32, TRIM36, TRIM4, TRIM44, TRIM45, TRIM47, TRIM52, TRIM56, TRIM58, TRIM59, TRIM7, TRIM71, TRIM9, TRIO, TRIOBP, TRIP10, TRIP12, TRIP13, TRIR, TRMT1, TRMT2A, TRMT44, TRMT61A, TRMU,
TRNP1, TRNT1, TRPA1, TRPC1, TRPC4AP, TRPC6, TRPM1, TRPM2, TRPM3, TRPM6, TRPM7, TRPS1, TRPV3, TSC2, TSC22D1, TSC22D2, TSC22D3, TSEN34, TSEN54, TSHZ3, TSKU, TSN, TSNARE1, TSPAN10, TSPAN12,
TSPAN14, TSPAN15, TSPAN17, TSPAN2, TSPAN3, TSPAN31, TSPAN4, TSPAN7, TSPAN9, TSPO, TSPYL5, TSR1, TSSK3, TST, TSTD1, TSTD2, TTBK1, TTBK2, TTC13, TTC16, TTC19, TTC21A, TTC22, TTC23L, TTC31,
TTC34, TTC38, TTC39A, TTC6, TTC7A, TTC9B, TTI1, TTI2, TTLL1, TTLL10, TTLL6, TTLL7, TTPA, TTPAL, TTYH1, TTYH3, TUB, TUBA1C, TUBA3D, TUBA8, TUBB2B, TUBB4A, TUBB6, TUBB8, TUBGCP6,
TUSC2, TUT4, TUT7, TVP23A, TWF2, TXLNA, TXN, TXNDC11, TXNDC16, TXNDC17, TXNL4A, TXNRD2, TYMP, TYMS, TYRO3, TYSND1, TZMP1, U2AF2, U2SURP, UACA, UBA52, UBAC1, UBAC2, UBAP1L, UBC,
UBE2B, UBE2D4, UBE2E1, UBE2E2, UBE2F, UBE2F-SCLY, UBE2G2, UBE2H, UBE2I, UBE2J1, UBE2L5, UBE2L6, UBE2N, UBE2O, UBE2Q1, UBE2R2, UBE2V1, UBE2V2, UBE3C, UBFD1, UBL4A, UBQLN1, UBQLN4, UBR4, UBTF,
UBXN10, UBXN2B, UBXN4, UBXN6, UCHL3, UCP1, UCP2, UGT8, UHRF1, UHRF2, UIMC1, ULK1, UNC119, UNC13A, UNC5A, UNC5C, UNC5D, UNC79, UNC80, UNC93B1, UNCX, UNKL, UPF1, UPK3A, UQCC5,
UQCR11, URB2, URGCP, UROD, USF1, USF2, USHBP1, USP10, USP13, USP14, USP19, USP20, USP22, USP24, USP29, USP30, USP32, USP33, USP35, USP38, USP39, USP4, USP43, USP44, USP46,
USP48, USP49, USP6, USP7, USP9X, UTP4, UTRN, UTS2B, UVRAG, UVSSA, VAC14, VAMP2, VAMP4, VAMP5, VANGL1, VANGL2, VAPA, VARS1, VARS2, VASH1, VASH2, VAV1, VAV3, VAX1, VAX2,
VCP, VDAC1, VDAC2, VDAC3, VDR, VEGFA, VEGFB, VEGFC, VEPH1, VEZF1, VEZT, VGLL3, VGLL4, VILL, VIM, VIPR1, VIPR2, VLDLR, VMA12, VMAC, VOPP1, VPS13D, VPS16, VPS26B, VPS26C,
VPS28, VPS35, VPS37B, VPS51, VPS53, VPS54, VPS9D1, VSIG2, VSIR, VSNL1, VSTM2A, VSTM2B, VSTM4, VSX1, VTN, VWA1, VWA3B, VWA5B2, VWA8, VWCE, VWDE, WAC, WAPL, WASF3, WASHC4,
WASL, WBP1, WBP4, WDCP, WDR1, WDR17, WDR24, WDR27, WDR37, WDR38, WDR43, WDR45B, WDR47, WDR48, WDR5, WDR53, WDR54, WDR72, WDR81, WDR86, WDR87, WDR88, WDR90, WDR91, WDSUB1,
WFDC2, WFDC3, WHRN, WIPF3, WIPI1, WIPI2, WIZ, WNK2, WNK3, WNK4, WNT10A, WNT11, WNT2, WNT2B, WNT3, WNT3A, WNT4, WNT5A, WNT5B, WNT6, WNT7A, WNT7B, WNT9A, WRAP73, WRN,
WSB1, WSCD1, WSCD2, WT1, WTAP, WTIP, WWC1, WWC2, WWC3, WWP1, XBP1, XKR4, XKR5, XKR6, XKR7, XPA, XPO4, XPO6, XPOT, XRCC3, YAF2, YAP1, YBEY, YBX1, YBX3,
YIF1A, YIF1B, YIPF4, YJEFN3, YJU2B, YKT6, YPEL1, YPEL2, YPEL3, YPEL5, YTHDC2, YTHDF3, YWHAG, YWHAQ, YWHAZ, ZAP70, ZAR1, ZBED1, ZBED4, ZBTB1, ZBTB12, ZBTB14, ZBTB16, ZBTB17, ZBTB20,
ZBTB24, ZBTB25, ZBTB32, ZBTB34, ZBTB35, ZBTB39, ZBTB42, ZBTB44, ZBTB7A, ZBTB7C, ZC2HC1C, ZC3H12A, ZC3H12C, ZC3H12D, ZC3H18, ZC3H3, ZC3H7B, ZCCHC12, ZCCHC18, ZCCHC7, ZCCHC8, ZDHHC1, ZDHHC11, ZDHHC11B, ZDHHC2,
ZDHHC20, ZDHHC21, ZDHHC22, ZDHHC23, ZDHHC24, ZDHHC5, ZDHHC8, ZDHHC9, ZEB1, ZEB2, ZER1, ZFAND2A, ZFAND4, ZFAND6, ZFHX3, ZFHX4, ZFP1, ZFP28, ZFP36, ZFP36L1, ZFP41, ZFP42, ZFP57, ZFP62, ZFP64,
ZFP82, ZFP90, ZFPM2, ZFR, ZFR2, ZFTRAF1, ZFX, ZFYVE21, ZFYVE28, ZGPAT, ZIC1, ZIC2, ZIC3, ZIC4, ZIC5, ZIK1, ZIM2, ZKSCAN1, ZKSCAN2, ZKSCAN7, ZMYM2, ZMYM4, ZMYM5, ZMYND10, ZMYND11,
ZMYND12, ZMYND15, ZMYND19, ZNF10, ZNF100, ZNF114, ZNF12, ZNF135, ZNF148, ZNF16, ZNF174, ZNF18, ZNF212, ZNF213, ZNF236, ZNF248, ZNF251, ZNF263, ZNF264, ZNF274, ZNF275, ZNF280B, ZNF280D, ZNF287, ZNF292,
ZNF302, ZNF316, ZNF32, ZNF329, ZNF34, ZNF341, ZNF346, ZNF347, ZNF354A, ZNF354B, ZNF362, ZNF382, ZNF384, ZNF385A, ZNF385C, ZNF385D, ZNF398, ZNF41, ZNF414, ZNF423, ZNF425, ZNF439, ZNF445, ZNF449, ZNF454,
ZNF462, ZNF467, ZNF469, ZNF470, ZNF48, ZNF483, ZNF487, ZNF488, ZNF500, ZNF511, ZNF511-PRAP1, ZNF512B, ZNF513, ZNF514, ZNF516, ZNF518A, ZNF518B, ZNF521, ZNF529, ZNF532, ZNF536, ZNF540, ZNF558, ZNF569, ZNF57,
ZNF570, ZNF573, ZNF574, ZNF580, ZNF581, ZNF582, ZNF583, ZNF584, ZNF592, ZNF598, ZNF606, ZNF618, ZNF623, ZNF646, ZNF652, ZNF653, ZNF654, ZNF662, ZNF664, ZNF667, ZNF668, ZNF672, ZNF677, ZNF696, ZNF699,
ZNF70, ZNF704, ZNF706, ZNF707, ZNF71, ZNF710, ZNF713, ZNF74, ZNF75A, ZNF75D, ZNF76, ZNF768, ZNF77, ZNF770, ZNF773, ZNF775, ZNF778, ZNF782, ZNF786, ZNF787, ZNF799, ZNF80, ZNF800, ZNF808, ZNF835,
ZNF837, ZNF839, ZNF846, ZNF853, ZNF860, ZNF879, ZNF891, ZNHIT1, ZNHIT3, ZNRF1, ZNRF2, ZPBP, ZPBP2, ZPR1, ZSCAN1, ZSCAN18, ZSCAN32, ZSWIM4, ZSWIM6, ZSWIM7, ZSWIM8, ZSWIM9, ZYX, ZZZ3
